# NSC-663284

Organism: Homo sapiens
Source: Probes & Drugs

Targets (22):
- CASP7 (caspase 7): biochemical pActivity 5.5
- ALOX15 (arachidonate 15-lipoxygenase): biochemical pActivity 4.4
- CYP3A4 (cytochrome P450 family 3 subfamily A member 4): biochemical pActivity 5.6
- CASP1 (caspase 1): biochemical pActivity 5.5
- BLM (BLM RecQ like helicase): biochemical pActivity 5.3
- CDC25B (cell division cycle 25B): biochemical pActivity 6.13
- HSD17B10 (hydroxysteroid 17-beta dehydrogenase 10): biochemical pActivity 4.4
- THRB (thyroid hormone receptor beta): biochemical pActivity 4.85
- MAPT (microtubule associated protein tau): biochemical pActivity 4.85
- RORC (RAR related orphan receptor C): biochemical pActivity 5.4
- DUSP3 (dual specificity phosphatase 3): biochemical pActivity 5.4
- REP: biochemical pActivity 5.58
- RECQL (RecQ like helicase): biochemical pActivity 4.43
- NSD1 (nuclear receptor binding SET domain protein 1): biochemical pActivity 6.82; cellular pActivity 6.96
- MAPK1 (mitogen-activated protein kinase 1): biochemical pActivity 4.4
- CDC25A (cell division cycle 25A): biochemical pActivity 6.0
- CDC25C (cell division cycle 25C): biochemical pActivity 6.6
- KMT5A (lysine methyltransferase 5A): biochemical pActivity 6.68; cellular pActivity 6.68
- NSD2 (nuclear receptor binding SET domain protein 2): biochemical pActivity 6.77; cellular pActivity 6.77
- TP53 (tumor protein p53): biochemical pActivity 5.4
- NSD3 (nuclear receptor binding SET domain protein 3): biochemical pActivity 6.52
- LEF: biochemical pActivity 4.8
